# D-sorbitol metabolic process

Organism: Sus scrofa
Source: Gene Ontology annotations
Aspect: biological process
Evidence codes: IEA electronic annotation; ISS sequence or structural similarity

The chemical reactions and pathways involving sorbitol (D-glucitol), one of the ten stereoisomeric hexitols. It can be derived from glucose by reduction of the aldehyde group.

Genes annotated directly (1):
- AKR1B1 (aldo-keto reductase family 1 member B): involved in, IEA; ISS

Further genes annotated to more specific terms (1):
- SORD (sorbitol dehydrogenase)

Identifier: GO:0006060
Synonyms: sorbitol metabolism
Parent terms: is a hexitol metabolic process
Child terms with annotated genes: D-sorbitol catabolic process (1)
